Compounds and their targets, Probes & Drugs
Organism: Homo sapiens

MMV665814: HT1 (biochemical pActivity 4.93); SLC2A1 (biochemical pActivity 5.17); LMGT2 (biochemical pActivity 4.93)
TCMDC-125163: HT1 (biochemical pActivity 4.94); SLC2A1 (biochemical pActivity 4.79)
MMV019780: HT1 (biochemical pActivity 5.17); LMGT2 (biochemical pActivity 5.17); SLC2A1 (biochemical pActivity 5.17)
MMV000563: HT1 (biochemical pActivity 5.17); LMGT2 (biochemical pActivity 5.17); SLC2A1 (biochemical pActivity 5.17)
MMV000634: HT1 (biochemical pActivity 5.17); SLC2A1 (biochemical pActivity 4.93); FTL (biochemical pActivity 4.75)
MMV084940: HT1 (biochemical pActivity 5.17); SLC2A1 (biochemical pActivity 5.09)
MMV665961: HT1 (biochemical pActivity 5.17); SLC2A1 (biochemical pActivity 5.17); LMGT2 (biochemical pActivity 4.93)
MMV666080: HT1 (biochemical pActivity 5.17); SLC2A1 (biochemical pActivity 5.17); LMGT2 (biochemical pActivity 5.17)
MMV001038: HT1 (biochemical pActivity 5.17); SLC2A1 (biochemical pActivity 5.3); LMGT2 (biochemical pActivity 5.23)
BAY 249716: HT1 (biochemical pActivity 5.29); LMGT2 (biochemical pActivity 5.21); SLC2A1 (biochemical pActivity 5.39)
PD226723: HT1 (biochemical pActivity 5.45); LMGT2 (biochemical pActivity 5.66); SLC2A1 (biochemical pActivity 5.4)
HTI-1: HT1 (biochemical pActivity 6.42)
METHYLROSANILINE: HT1 (biochemical pActivity 7.46); LMGT2 (biochemical pActivity 7.36); SLC2A1 (biochemical pActivity 7.42)
NERISOPAM: HTR1A (agonist)
ALNESPIRONE: HTR1A (agonist)
REPINOTAN: HTR1A (agonist, antagonist; biochemical pActivity 9.4; drug target)
F-15599: HTR1A (agonist, modulator; biochemical pActivity 8.6; cellular pActivity 6.71)
LY293284: HTR1A (agonist; biochemical pActivity 10.1)
S-14671: HTR1A (agonist; biochemical pActivity 10.35)
EPTAPIRONE: HTR1A (agonist; biochemical pActivity 6.76)
AVITRIPTAN: HTR1A (agonist; biochemical pActivity 7.15); HTR1D (agonist; biochemical pActivity 8.36); HTR1B (agonist; biochemical pActivity 7.68)
zalospirone: HTR1A (agonist; biochemical pActivity 8.1)
EBALZOTAN: HTR1A (agonist; biochemical pActivity 8.11)
TANDOSPIRONE: HTR1A (agonist; biochemical pActivity 8.2); DRD2 (biochemical pActivity 6.94); DRD4 (biochemical pActivity 8.14)
FG-5893: HTR1A (agonist; biochemical pActivity 8.7)
XALIPRODEN: HTR1A (agonist; biochemical pActivity 8.7; drug target)
U92016A: HTR1A (agonist; biochemical pActivity 9.7); DRD2 (biochemical pActivity 6.27; cellular pActivity 7.46)
OSEMOZOTAN: HTR1A (agonist; drug target)
p-[18F]MPPF: HTR1A (antagonist)
(R)-flurocarazolol: HTR1A (antagonist; biochemical pActivity 6.5); HTR1B (antagonist; biochemical pActivity 6.1)
GR 218,231: HTR1A (antagonist; biochemical pActivity 6.8); DRD2 (cellular pActivity 6.3); DRD3 (cellular pActivity 8.9)
(S)-flurocarazolol: HTR1A (antagonist; biochemical pActivity 7.5); HTR1B (antagonist; biochemical pActivity 6.5)
SDZ-216525: HTR1A (antagonist; biochemical pActivity 8.0)
(-)-tertatolol: HTR1A (antagonist; biochemical pActivity 8.2)
DU125530: HTR1A (antagonist; biochemical pActivity 9.54; drug target)
ROBALZOTAN: HTR1A (antagonist; biochemical pActivity 9.5; drug target)
LECOZOTAN: HTR1A (antagonist; cellular pActivity 7.6; drug target)
PD150468: HTR1A (biochemical pActivity 10.08; cellular pActivity 9.91)
PD150467: HTR1A (biochemical pActivity 10.14; cellular pActivity 10.18)
PD241549: HTR1A (biochemical pActivity 10.34)
